# lipid transport involved in lipid storage

Organism: Rattus norvegicus
Source: Gene Ontology annotations
Aspect: biological process
Evidence codes: ISO sequence orthology

The directed movement of lipids into cells that is part of their accumulation and maintenance.

Genes annotated directly (1):
- Apoe (apolipoprotein E): involved in, ISO

Further genes annotated to more specific terms (1):
- Stard4 (StAR-related lipid transfer domain containing 4)

Identifier: GO:0010877
Parent terms: is a lipid transport; part of lipid storage
Child terms with annotated genes: cholesterol transport involved in cholesterol storage (1)
